# protein glycosylation (GO:0006486)

Organism: Danio rerio
Source: FishEnrichr library GO Biological Process 2018
Set type: genes annotated to a Gene Ontology biological process

Genes (51):
- b3galnt2 (beta-1,3-N-acetylgalactosaminyltransferase 2)
- b3gnt3.4 (UDP-GlcNAc:betaGal beta-1,3-N-acetylglucosaminyltransferase 3, tandem duplicate 4)
- alg12 (ALG12 alpha-1,6-mannosyltransferase)
- mgat1a (alpha-1,3-mannosyl-glycoprotein 2-beta-N-acetylglucosaminyltransferase a)
- rpn2 (ribophorin II)
- dad1 (defender against cell death 1)
- parp3 (poly (ADP-ribose) polymerase family, member 3)
- LOC100537407 (beta-1,3-galactosyltransferase 2)
- b3gnt7 (UDP-GlcNAc:betaGal beta-1,3-N-acetylglucosaminyltransferase 7)
- alg3 (ALG3 alpha-1,3- mannosyltransferase)
- alg1 (ALG1 chitobiosyldiphosphodolichol beta-mannosyltransferase)
- pomgnt2 (protein O-linked mannose N-acetylglucosaminyltransferase 2 (beta 1,4-))
- b3gnt5b (UDP-GlcNAc:betaGal beta-1,3-N-acetylglucosaminyltransferase 5b)
- ogt.1 (O-linked N-acetylglucosamine (GlcNAc) transferase, tandem duplicate 1)
- serp1 (stress-associated endoplasmic reticulum protein 1)
- zgc:92744 (zgc:92744)
- pomgnt1 (protein O-linked mannose N-acetylglucosaminyltransferase 1 (beta 1,2-))
- mogs (mannosyl-oligosaccharide glucosidase)
- b3gnt9 (UDP-GlcNAc:betaGal beta-1,3-N-acetylglucosaminyltransferase 9)
- alg11 (ALG11 alpha-1,2-mannosyltransferase)
- si:ch211-51i16
- si:ch73-195i19
- b3galt6 (beta-1,3-galactosyltransferase 6)
- mgat1b (alpha-1,3-mannosyl-glycoprotein 2-beta-N-acetylglucosaminyltransferase b)
- si:dkey-160o24
- b3galt10.1 (beta-1,3-galactosyltransferase 10, tandem duplicate 1)
- b3galt2 (beta-1,3-galactosyltransferase 2)
- alg6 (ALG6 alpha-1,3-glucosyltransferase)
- parp6b (poly (ADP-ribose) polymerase family, member 6b)
- b4gat1 (beta-1,4-glucuronyltransferase 1)
- b3galt11 (beta-1,3-galactosyltransferase 11)
- alg5 (ALG5 dolichyl-phosphate beta-glucosyltransferase)
- tnksb (tankyrase, TRF1-interacting ankyrin-related ADP-ribose polymerase b)
- parp8 (poly (ADP-ribose) polymerase family, member 8)
- LOC100333524
- gmppb (GDP-mannose pyrophosphorylase B)
- alg8 (ALG8 alpha-1,3-glucosyltransferase)
- mgat5 (alpha-1,6-mannosylglycoprotein 6-beta-N-acetylglucosaminyltransferase)
- tnksa (tankyrase, TRF1-interacting ankyrin-related ADP-ribose polymerase a)
- dolpp1 (dolichyldiphosphatase 1)
- mpi (mannose phosphate isomerase)
- large2 (LARGE xylosyl- and glucuronyltransferase 2)
- LOC108182725
- b3gnt5a (UDP-GlcNAc:betaGal beta-1,3-N-acetylglucosaminyltransferase 5a)
- pomk (protein O-mannose kinase)
- b3gnt2a (UDP-GlcNAc:betaGal beta-1,3-N-acetylglucosaminyltransferase 2a)
- alg2 (ALG2 alpha-1,3/1,6-mannosyltransferase)
- b3galt4 (beta-1,3-galactosyltransferase 4)
- alk (ALK receptor tyrosine kinase)
- b3gnt2b (UDP-GlcNAc:betaGal beta-1,3-N-acetylglucosaminyltransferase 2b)
- serp2 (stress-associated endoplasmic reticulum protein family member 2)
